SGIP1
Homo sapiens, miEAA, miRTarBase mature

microRNAs (23):
hsa-miR-8485, hsa-miR-362-3p, hsa-miR-329-3p, hsa-miR-642a-3p, hsa-miR-513a-3p, hsa-miR-642b-3p, hsa-miR-1183, hsa-miR-488-3p, hsa-miR-452-3p, hsa-miR-513c-3p, hsa-miR-3606-3p, hsa-miR-510-3p, hsa-miR-603, hsa-miR-4311, hsa-miR-3941, hsa-miR-6869-5p, hsa-miR-4775, hsa-miR-4742-3p, hsa-miR-548l, hsa-miR-3919, hsa-miR-4789-3p, hsa-miR-496, hsa-miR-526b-5p
